GO Biological Process 2018
Organism: Danio rerio
Source: FishEnrichr
Each entry lists genes annotated to a Gene Ontology biological process.

## optic placode formation involved in camera-type eye formation (GO:0046619)
Genes: tdgf1, foxh1, wnt8b, ndr2, wnt11, rax, fzd8a

## cartilage development involved in endochondral bone morphogenesis (GO:0060351)
Genes: jag1b, disc1, foxd3, prdm1a, edn1, notch2

## nucleate erythrocyte differentiation (GO:0043363)
Genes: pink1, rasa3, epob, epoa, ago2, smim1, tal1, kmt2a

## response to salt stress (GO:0009651)
Genes: slc26a6.1, cahz, slc26a4, ca2, slc9a2, slc31a1, trpv6, slc26a3.1

## retina homeostasis (GO:0001895)
Genes: chm, gdf6a, poc1b, nrf1, mcoln1b, mcoln1a

## erbb4a
Genes: chuk, ntrk1, tie1, erbb4b, ppm1kb, csf1rb, csf1ra, met

## posterior lateral line neuromast deposition (GO:0048922)
Genes: smad5, tnfrsf19, rtn4rl2a, lef1, ngfrb, tgfb1a, rtn4a, ildr1b

## establishment of planar polarity (GO:0001736)
Genes: ptk7a, invs, stat3, scrib, b9d2, ift70, upk3b, vangl2

## response to auditory stimulus (GO:0010996)
Genes: kcnma1b, kcnma1a, otofa, get1, otofb

## pancreatic A cell differentiation (GO:0003310)
Genes: rfx6, arxa, nkx6, pax6b, insm1a, isl1a, insm1b

## positive regulation of histone acetylation (GO:0035066)
Genes: pknox1, pbx4, hoxb1b, tada2b, tada2a, meis3

## endocardial cell differentiation (GO:0060956)
Genes: smo, fn1a, shha, fbn3, shhb

## metaphase plate congression (GO:0051310)
Genes: sack1d, cenpe, birc5b, spdl1, cdca5, spice1, ccnb1

## lmod1a
Genes: tnnt2b, tnnt2a

## sensory perception of touch (GO:0050975)
Genes: pigu, mecp2, pigk, robo2, sema5ba

## inflammatory response to wounding (GO:0090594)
Genes: nos2b, pla2g4aa, utp25, irg1l, ntrk1, mmp9, gucy1a1

## rostrocaudal neural tube patterning (GO:0021903)
Genes: tcf7l1a, apc, cdx4, cdx1a, tcf7l1b, hdac1

## wound healing, spreading of cells (GO:0044319)
Genes: rhocb, ddr1, rhoca, rhoac, rhoab, rhoaa

## regulation of neutrophil chemotaxis (GO:0090022)
Genes: ripor2, lyn, cxcl12a, inppl1a, rac2, cxcr4b, inpp5d, cftr

## positive regulation of smoothened signaling pathway (GO:0045880)
Genes: ift88, ugdh, smo, ip6k2a, mycbp, gli1, drc4

## nitric oxide biosynthetic process (GO:0006809)
Genes: nos2a, nos2b, klf2a, nos1, tnnt2a

## pigment granule aggregation in cell center (GO:0051877)
Genes: bbs2, ttc8, mkks, smtlb, kcnj13, bbs7, bbs4, bbs5

## sarcomerogenesis (GO:0048769)
Genes: smyd1b, hsp90aa1, cbfb, ttn.2, mylk3

## regulation of retinal ganglion cell axon guidance (GO:0090259)
Genes: vax2, vax1, nrp1a, rbpms2a, rbpms2b

## regulation of reactive oxygen species metabolic process (GO:2000377)
Genes: pink1, mpx, romo1, acod1, sirt2

## caveola assembly (GO:0070836)
Genes: cav4a, cav3, cav4b, cav1, cav2

## muscle cell fate specification (GO:0042694)
Genes: shha, gli2a, gli1, disp1, sox6, scube2

## peptidyl-lysine monomethylation (GO:0018026)
Genes: setd7, smyd2b, setd3, setd4, smyd2a, cskmt, setd6

## regulation of filopodium assembly (GO:0051489)
Genes: ripor2, fmr1, nostrin, nrp1a, capzb, cdc42, gpm6ab, rab5ab

## filopodium assembly (GO:0046847)
Genes: arhgef9b, robo4, amotl2a, trpc1, cdc42, fmnl3, srgap2

## somatic muscle development (GO:0007525)
Genes: sgcd, msgn1, pgk1, dag1, mtm1, dmd, tbx16

## dorsal aorta morphogenesis (GO:0035912)
Genes: amotl2b, gata2a, smo, hey2, amotl2a

## lymphoid lineage cell migration into thymus (GO:0097535)
Genes: cxcl12b, cxcl12a, irf4a, ccl25a, ccl25b, ccr9a, tnnt2a

## anterior lateral line development (GO:0048899)
Genes: adarb1a, pcsk5a, abhd12, mib1, gria2a, s1pr2, edn1

## autophagosome maturation (GO:0097352)
Genes: atp6v0a1a, vcp, lix1l, snx14, epg5, lix1, spns1, zgc:136908

## pigment cell development (GO:0070285)
Genes: ric8b, ltk, edn3b, cdh2, ece2b, ovol1a

## JAK-STAT cascade (GO:0007259)
Genes: jak2b, jak2a, stat5a, stat3, lepb, lepa, jak3

## citrate transport (GO:0015746)
Genes: slc25a1a, slc13a5b, slc13a5a, slc25a1b, slc13a1, si:dkey-178e17, slc13a4, slc13a3

## regulation of G2/M transition of mitotic cell cycle (GO:0010389)
Genes: cdc25d, cdc25b, rint1, atm, cdk2, ccnd1, recql4

## regulation of blood vessel endothelial cell migration (GO:0043535)
Genes: prkcz, dll4, cnn2, prcp, reck

